# positive regulation of transcription regulatory region DNA binding

Organism: Homo sapiens
Source: Harmonizome dataset GO Biological Process Annotations 2025
Set type: biological process
Association: gene-biological process associations from curated gene annotations
Measurement: association by literature curation

Any process that activates or increases the frequency, rate or extent of transcription regulatory region DNA binding. (Gene Ontology, GO_2000679)

Genes (18):
POU4F1, TRIM6-TRIM34, TRAF6, DDRGK1, NIBAN2, IGF1, FOXC1, DAZAP2, RB1, H1-0, POU4F2, GATA3, TWIST1, IL32, NEUROD1, GTF2B, IFNG, HAND2

Link: http://amigo.geneontology.org/amigo/term/GO:2000679
